Compound: betamethasone
Species: Homo sapiens
Database: DSigDB
Evidence: approved drug, ChEMBL activity

Targets (3):
- AR (androgen receptor): Potency 10.0 nM
- NFE2L2 (NFE2 like bZIP transcription factor 2): Potency 16.4 nM
- NR3C1 (nuclear receptor subfamily 3 group C member 1): Potency 89.1 nM
